# decreased methionine level

Organism: Mus musculus
Source: Mouse Genome Informatics, Mammalian Phenotype annotations of single-gene genotypes

reduction in the amount of methionine, a sulfur-containing, essential amino acid found in peptide linkage in proteins

Genes whose perturbation gives this phenotype (1):
- Pdxp (pyridoxal (pyridoxine, vitamin B6) phosphatase): Pdxp<tm1.2Ango>/Pdxp<tm1.2Ango> PMID:30327125

Further genes annotated to more specific terms (1):
- Mtrr (5-methyltetrahydrofolate-homocysteine methyltransferase reductase)

Identifier: MP:0030642
Synonyms: reduced methionine level
Parent terms: is a decreased amino acid level; is a abnormal methionine level
Child terms with annotated genes: decreased circulating methionine level (1)
